Avascular peripheral retina
Homo sapiens, Human Phenotype Ontology gene annotations

Incomplete peripheral vascular development.

Identifier: HP:0007685
Synonyms: Peripheral avascular retina
Parent terms: is a Abnormal retinal vascular morphology

Genes with this phenotype in their diseases (9):
- RTL1 (retrotransposon Gag like 1): Kagami-Ogata syndrome due to paternal uniparental disomy of chromosome 14 (ORPHA:96334, occasional)
- MEG3 (maternally expressed 3): Kagami-Ogata syndrome due to paternal uniparental disomy of chromosome 14 (ORPHA:96334, occasional)
- ZNF408 (zinc finger protein 408): Familial exudative vitreoretinopathy (ORPHA:891, very frequent)
- FZD4 (frizzled class receptor 4): exudative vitreoretinopathy 1 (OMIM:133780, 14/14); Familial exudative vitreoretinopathy (ORPHA:891, very frequent)
- DLK1 (delta like non-canonical Notch ligand 1): Kagami-Ogata syndrome due to paternal uniparental disomy of chromosome 14 (ORPHA:96334, occasional)
- CTNNB1 (catenin beta 1): Familial exudative vitreoretinopathy (ORPHA:891, very frequent)
- NDP (norrin cystine knot growth factor NDP): Familial exudative vitreoretinopathy (ORPHA:891, very frequent); exudative vitreoretinopathy 2, X-linked (OMIM:305390, 3/4)
- TSPAN12 (tetraspanin 12): Familial exudative vitreoretinopathy (ORPHA:891, very frequent)
- LRP5 (LDL receptor related protein 5): exudative vitreoretinopathy 1 (OMIM:133780, 14/14); Familial exudative vitreoretinopathy (ORPHA:891, very frequent); exudative vitreoretinopathy 4 (OMIM:601813)
